# acute cervicitis

Organism: Homo sapiens
Source: Harmonizome dataset DISEASES Text-mining Gene-Disease Association Evidence Scores
Set type: disease
Association: gene-disease associations from automated text-mining of biomedical literature
Measurement: association by text-mining

Genes (10):
- CXCL5 (C-X-C motif chemokine ligand 5)
- CCL4 (C-C motif chemokine ligand 4)
- CXCL1 (C-X-C motif chemokine ligand 1)
- CD276 (CD276 molecule)
- CCL5 (C-C motif chemokine ligand 5)
- CXCL10 (C-X-C motif chemokine ligand 10)
- TLR2 (toll like receptor 2)
- CD86 (CD86 molecule)
- TLR4 (toll like receptor 4)
- TNF (tumor necrosis factor)
